# RP11-312J18.6

Organism: Homo sapiens
Source: miEAA, NPInter mature

microRNAs (1):
- hsa-miR-106a-3p
